Organism: Homo sapiens
Source: GenCC gene-disease validity submissions

Genes (1):
- IKBKB (inhibitor of nuclear factor kappa B kinase subunit beta): moderate (autosomal dominant, Ambry Genetics); strong (autosomal recessive, Ambry Genetics); moderate (autosomal dominant, ClinGen) PMID:30337470 PMID:32554083; strong (autosomal dominant, Labcorp Genetics (formerly Invitae)) PMID:30337470 PMID:32554083; 2 more

Disease: immunodeficiency 15a
Identifier: MONDO:0032599
